MP_ABNORMAL_UTRICULAR_MACULA_MORPHOLOGY
Mus musculus, MSigDB 2026.2.Mm, Mammalian Phenotype Ontology

any structural anomaly of the neuroepithelial sensory receptor in the inferolateral wall of the utricle; hair cells of the neuroepithelium support the statoconial membrane and have terminal arborizations of vestibular nerve fibers around their bodies; normally sensitive to linear acceleration in the longitudinal axis of the body and to gravitational influences

Exact source: MP:0004333

Members (16):
- Atf2 (activating transcription factor 2)
- Dlx5 (distal-less homeobox 5)
- Espn (espin)
- Hmx3 (H6 homeobox 3)
- Hoxa1 (homeobox A1)
- Kcne1 (potassium voltage-gated channel, Isk-related subfamily, member 1)
- Kcnj10 (potassium inwardly-rectifying channel, subfamily J, member 10)
- Kcnq1 (potassium voltage-gated channel, subfamily Q, member 1)
- Marveld2 (MARVEL (membrane-associating) domain containing 2)
- Myo15a (myosin XVA)
- Myo6 (myosin VI)
- Ntrk2 (neurotrophic tyrosine kinase, receptor, type 2)
- Slc26a4 (solute carrier family 26, member 4)
- Srrm4 (serine/arginine repetitive matrix 4)
- Tbx10 (T-box 10)
- Ush1g (USH1 protein network component sans)
